Disease: pigmentation disease
Species: Rattus norvegicus
Database: Rat Genome Database disease ontology annotations
Description: A skin disease that is characterized by discoloration of the skin.
Identifier: DOID:10123
Synonyms: Ito Syndrome; Pigmentation Disorder; Pigmentation Disorders; Schamberg's disease; Schamberg disease; Schambergs disease
Parent terms: is a skin disease; is a Pathologic Processes
Child terms with annotated genes: xeroderma pigmentosum (14); yellow nail syndrome (1); ADULT syndrome (1); dyschromatosis symmetrica hereditaria (1); dyschromatosis universalis hereditaria (2); Griscelli syndrome (3); inflammatory poikiloderma with hair abnormalities and acral keratoses (1); X-linked reticulate pigmentary disorder (1); terminal osseous dysplasia (1); Bloch-Sulzberger syndrome (2); urticaria pigmentosa (1); Partington syndrome (1); neonatal jaundice (7); acanthosis nigricans (28); Skin/Hair/Eye Pigmentation, Variation In, 10 (1); Skin/Hair/Eye Pigmentation, Variation In, 3 (1); Skin/Hair/Eye Pigmentation, Variation In, 1 (3); Symmetric Acroleukopathy (1); Skin/Hair/Eye Pigmentation, Variation In, 4 (1); Cafe-au-Lait Spots (148); Skin/Hair/Eye Pigmentation, Variation In, 11 (1); SKIN/HAIR/EYE PIGMENTATION, VARIATION IN, 2 (1); Hyperpigmentation (47); Skin/Hair/Eye Pigmentation, Variation In, 6 (1); Waardenburg Syndrome Type 4 (4); Hypopigmentation (137); Basaran Yilmaz Syndrome (1); Skin/Hair/Eye Pigmentation, Variation In, 5 (1); Skin/Hair/Eye Pigmentation, Variation In, 8 (1); Skin/Hair/Eye Pigmentation, Variation In, 7 (1); Heterochromia Iridis (12); Hereditary Congenital Hypopigmented and Hyperpigmented Macules (1); Cancer, Alopecia, Pigment Dyscrasia, Onychodystrophy, and Keratoderma (1)
Further genes annotated only to more specific terms: 349
Evidence codes: ISO sequence orthology

Genes annotated directly (6):
- Asip (agouti signaling protein): ISO from CTD PMID:32937126
- Colec11 (collectin sub-family member 11): ISO from CTD PMID:21258343
- Krt14 (keratin 14): ISO from CTD PMID:16960809
- Masp1 (MBL associated serine protease 1): ISO from CTD PMID:21258343
- Mitf (melanocyte inducing transcription factor): ISO from CTD PMID:9158138
- Mpv17 (mitochondrial inner membrane protein MPV17): ISO from CTD PMID:18818194
